GO term: salicylic acid mediated signaling pathway
Species: Arabidopsis thaliana
Database: Gene Ontology annotations
Description: The series of molecular signals mediated by salicylic acid.
Identifier: GO:0009863
Synonyms: salicylic acid mediated signal transduction; salicylic acid mediated signalling pathway; salicylic acid-mediated signaling pathway
Parent terms: is a signal transduction; part of cellular response to salicylic acid stimulus
Child terms with annotated genes: systemic acquired resistance, salicylic acid mediated signaling pathway (26)
Aspect: biological process
Evidence codes: IBA biological aspect of ancestor; IDA direct assay; IEA electronic annotation; IEP expression pattern; IGI genetic interaction; IMP mutant phenotype; IPI physical interaction

Genes annotated directly (25):
- GSL05 (glucan synthase-like 5): acts upstream of or within, IEP PMID:10677553
- GRX480 (Thioredoxin superfamily protein): acts upstream of or within, IMP PMID:17397508
- LBA1 (RNA helicase): involved in, IMP PMID:22353561
- AT2G39260 (regulator of nonsense transcripts UPF2): involved in, IMP PMID:22353561
- UPF3 (Smg-4/UPF3 family protein): involved in, IMP PMID:22353561
- WRKY62 (WRKY DNA-binding protein 62): acts upstream of or within, IMP PMID:18776063
- WHY3 (ssDNA-binding transcriptional regulator): involved in, IDA PMID:19669906
- NHL25 (NDR1/HIN1-like 25): acts upstream of or within, IEP PMID:12059109 | involved in, IBA
- WHY1 (ssDNA-binding transcriptional regulator): involved in, IDA PMID:19669906
- SYP42 (syntaxin of plants 42): involved in, IMP PMID:11739776; IEA
- UGT76B1 (UDP-Glycosyltransferase superfamily protein): acts upstream of or within, IGI with FMO1, EDS16
- BCS1 (cytochrome BC1 synthesi): acts upstream of or within, IMP PMID:25227923
- AT3G14395 (uncharacterized protein): acts upstream of or within, IEP PMID:28649257
- AT5G05190 (hypothetical protein (DUF3133)): involved in, IMP PMID:25747881
- WRKY38 (WRKY DNA-binding protein 38): acts upstream of or within, IMP PMID:18776063
- SYP43 (syntaxin of plants 43): involved in, IMP PMID:11739776; IEA
- PP2-A5 (phloem protein 2 A5): acts upstream of or within, IEP PMID:30765478
- GRI (Stigma-specific Stig1 family protein): acts upstream of or within, IMP PMID:19279211 | involved in, IBA
- PCC1 (pathogen and circadian controlled 1): involved in, IMP PMID:19781011
- OBF5 (OCS-element binding factor 5): acts upstream of or within, IPI with NPR1 PMID:10659709
- AT1G44830 (Integrase-type DNA-binding superfamily protein): acts upstream of or within, IMP PMID:27445230
- PBS3 (Auxin-responsive GH3 family protein): acts upstream of or within, IEP PMID:17521413
- SYP41 (syntaxin of plants 41): involved in, IMP PMID:11739776; IEA
- MUR3 (Exostosin family protein): acts upstream of or within, IMP PMID:18657237
- ZAP1 (zinc-dependent activator protein-1): acts upstream of or within, IEP PMID:17264121

Complexes and other annotated entities (2):
- WHY3 complex: involved in, IDA PMID:19669906
- WHY1 complex: involved in, IDA PMID:19669906

Further genes annotated to more specific terms (25):
AGD2 AHBP-1B ALD1 AT3G01327 AT3G48080 AT3G52130 AT4G26120 AT5G48490 AT5G65600 DIR1 EDS1 EMB3142 HDS LSD1 MKK7 MPK4 NPR1 NPR3 NPR4 PAD4 SAG101 SNC1 TGA3 TGA6 WRKY70
